Organism: Homo sapiens
Source: miEAA, miRTarBase mature

microRNAs (26):
hsa-miR-30e-5p, hsa-miR-5003-5p, hsa-miR-6864-5p, hsa-miR-6500-5p, hsa-miR-548ai, hsa-miR-6514-5p, hsa-miR-1277-5p, hsa-miR-4802-5p, hsa-miR-30d-5p, hsa-miR-8076, hsa-miR-1287-5p, hsa-miR-15b-5p, hsa-miR-331-3p, hsa-miR-30b-5p, hsa-miR-30c-5p, hsa-miR-4633-3p, hsa-miR-493-3p, hsa-miR-4487, hsa-miR-338-5p, hsa-miR-26b-5p, hsa-miR-570-5p, hsa-miR-6874-5p, hsa-miR-30a-5p, hsa-miR-548ba, hsa-miR-548ag,
hsa-miR-6126

microRNA set: PSMD7
